Organism: Homo sapiens
Source: Gene Ontology annotations
Aspect: biological process
Evidence codes: IDA direct assay; IMP mutant phenotype

Genes annotated directly (5):
- HIPK3 (homeodomain interacting protein kinase 3): involved in, IDA PMID:17210646
- TP53 (tumor protein p53): involved in, IMP PMID:16479015
- DDX5 (DEAD-box helicase 5): involved in, IMP PMID:23143267
- EREG (epiregulin): involved in, IDA PMID:10681561
- IRF3 (interferon regulatory factor 3): involved in, IDA (part of antiviral innate immune response) PMID:9891032

Further genes annotated to more specific terms (44):
- ANXA2 (annexin A2)
- ATF2
- ATF4
- C5AR1 (complement C5a receptor 1)
- CREB1 (cAMP responsive element binding protein 1)
- FLNA (filamin A)
- FOXE3 (forkhead box E3)
- HLTF
- MED1 (mediator complex subunit 1)
- NCBP1 (nuclear cap binding protein subunit 1)
- NCBP2 (nuclear cap binding protein subunit 2)
- NCBP3 (nuclear cap binding subunit 3)
- NCOA1 (nuclear receptor coactivator 1)
- NCOA2 (nuclear receptor coactivator 2)
- NFKBIZ (NFKB inhibitor zeta)
- NR1H2 (nuclear receptor subfamily 1 group H member 2)
- NR1H3 (nuclear receptor subfamily 1 group H member 3)
- POLR2A (RNA polymerase II subunit A)
- PPARG (peroxisome proliferator activated receptor gamma)
- RARA (retinoic acid receptor alpha)
- RXRA (retinoid X receptor alpha)
- RXRB (retinoid X receptor beta)
- S100A10 (S100 calcium binding protein A10)
- TAF1 (TATA-box binding protein associated factor 1)
- TAF10 (TATA-box binding protein associated factor 10)
- TAF11 (TATA-box binding protein associated factor 11)
- TAF12 (TATA-box binding protein associated factor 12)
- TAF13 (TATA-box binding protein associated factor 13)
- TAF2 (TATA-box binding protein associated factor 2)
- TAF3 (TATA-box binding protein associated factor 3)
- TAF4 (TATA-box binding protein associated factor 4)
- TAF4B (TATA-box binding protein associated factor 4b)
- TAF5 (TATA-box binding protein associated factor 5)
- TAF6 (TATA-box binding protein associated factor 6)
- TAF7 (TATA-box binding protein associated factor 7)
- TAF8 (TATA-box binding protein associated factor 8)
- TAF9 (TATA-box binding protein associated factor 9)
- TBP (TATA-box binding protein)
- TFCP2
- THRA (thyroid hormone receptor alpha)
- THRB (thyroid hormone receptor beta)
- VDR (vitamin D receptor)
- ZBTB1 (zinc finger and BTB domain containing 1)
- ZIC3 (Zic family zinc finger 3)

GO term: mRNA transcription
The cellular synthesis of messenger RNA (mRNA) from a DNA template.
Identifier: GO:0009299
Synonyms: cellular mRNA transcription
Parent terms: is a DNA-templated transcription; is a mRNA metabolic process
Child terms with annotated genes: mRNA transcription by RNA polymerase II (44)
